RIGI (Homo sapiens): relations recorded in MSigDB transcription factor motif sets

RIGI has its expression controlled by IRF1; IRF2; IRF7 [PMID 31154625]; STAT1; STAT2.